Relations of Homo sapiens PARP15 in curated interaction databases, through Pathway Commons

PARP15 interacts with APP (BioGRID) [PMID 21832049]; NRM (IntAct/BioGRID) [PMID 32296183]; YTHDC1 (BioGRID) [PMID 34048709].